Organism: Mus musculus
Source: miEAA, GO Annotations indirect mature

microRNAs (6):
- mmu-miR-344d-3p
- mmu-miR-1941-3p
- mmu-miR-410-3p
- mmu-miR-344e-3p
- mmu-miR-374b-5p
- mmu-miR-369-3p

microRNA set: Spemann organizer formation at the anterior end of the primitive streak (GO:0060064)
